CREB1_K562_hg19_2 (part 2 of 2)
Homo sapiens, Harmonizome dataset ENCODE Transcription Factor Binding Site Profiles

Set type: transcription factor binding site profile
Association: gene-transcription factor binding site profile associations by binding of transcription factor near transcription start site of gene in cell line
Measurement: transcription factor DNA-binding by ChIP-seq

Genes, continued:
SLC71A1, RAB3A, ZBTB41, TTLL12, E4F1, ARIH2OS, SCRT1, NEDD8-MDP1, ADARB1, SKP2, PMS2P1, GTF2E1, EPRS1, ZNF121, MRPS15, USP47, ZNF367, HECTD2, YPEL4, TIMM44, DDX53, LETM2, TRPM7, ZNF598, CYTH2,
WIZ, OR51B5, TCTN3, ZNF2, XPOT, NCOA7, CERT1, N4BP1, TDP1, LOC100287042, MAX, LAMP1, H2BC21, FASN, H4C2, ELK4, LENG8, SACM1L, EEF1B2, DDX55, EIF6, ELFN2, SEM1, NSRP1, KPNA4,
DHX40, TMEM183BP, FAM135A, ATG10, NUCKS1, TYMSOS, MRPL54, APBB3, RPPH1, PALS1, SDHAF3, RBFA, UBE2M, MTHFSD, IFRD2, USF3, ACAD9, TSSK6, VMP1, BEND6, WDR89, ALG10B, PHIP, FARSB, DESI1,
DNAJB2, MIR18A, PRDM10-DT, BRMS1, WDR75, HSF2, RBM8A, ZSCAN21, NEDD8, ACTMAP, KMT2C, SNORA44, ZMYND19, EI24, SUMO1, COXFA4L3, SOCS2, WAPL, MSL3, HMGCS1, TSPYL2, RPRD1B, ZCCHC8, DSCR8, MYLK-AS1,
NSMF, ENDOV, MIMS1, CFAP263, TUT7, IGHMBP2, RRP12, ODR4, MIR3913-2, RIMOC1, MACROH2A1, TRMT61B, DDX25, SNF8, PPP2R3C, NFKBIL1, MIR20A, POP4, CAPZA1, YWHAQ, MARCHF6, ELP1, TBC1D23, MIR4754, TRAPPC6B,
PRMT9, B3GALNT2, YTHDC2, BCL2L2, CIB1, MRPL4, TYW1, AHSA1, MXD4, ANAPC2, SLC25A37, EEF1D, CPED1, BABAM2, SKIC8, NAA40, MZT2B, GATAD1, MRPS30, RBSN, NDUFS5, PPP2R5A, ZNF444, DCAF13, PRPF6,
PHB2, H2AC17, COQ8B, SNORD75, ZNF266, BNIP3L, RHBDD1, DANCR, RPL41, GLTPD2, LOC645513, NELFA, CGA, VPS4B, ESR2, FYRD1, CYB5R3, IFT52, ATP9B, GOLGA1, CENPI, PLEKHG2, DUS4L, FAM76A, ZNF547,
RPS2, RNF38, CCDC9, FLVCR1, ATG2B, FBXL19, BCL2L2-PABPN1, UBA52, MIR132, ZNF419, CFAP20DC, PDCD11, ARFIP2, C1orf159, RNH1, NUP153, NF2, CCNL1, GALE, IZUMO1, SNORD43, ACSL4, SF3B5, SRGAP3, DARS1,
CYB5D2, BSG, ARPP19, ID1, TFRC, SMCR8, ISG20, KAT7, SHPRH, CGB1, CKB, RNASEH1, H2AZ2, RAB4B, IFT80, NBN, ADGRG3, TIMM13, CHAF1A, PHLPP1, ZER1, SPATA2, RPL18, TRMT5, SOX12,
OS9, YWHAG, OVCA2, ZNF335, ACTR6, QKI, GBF1, SF3A1, SRSF7, HCCS, CYP46A1, HNRNPA2B1, HES4, ZNF436, CWF19L1, COX5A, PRMT1, ARFGAP3, KIF24, MAP2K1, MVB12A, CYSTM1, SERBP1, ALDH6A1, CHUK,
LOC148413, MCL1, MIR92A1, CLTC, IL9R, RSBN1, HNRNPA0, SPRYD4, FZR1, JADE2, ATP6V0B, CELSR3, ALKBH7, CHMP2A, DCAF1, GMPR2, EHD4, STARD3NL, LSM3, CCNA2, PNPLA4, SGO1, CDIN1, TOR1AIP1, H4C11,
SLC2A5, MUL1, PRC1, KATNIP, DYNC2LI1, MCM10, GGA1, P4HB, RNF113A, MICOS13, CAND1, ZNF143, ADNP2, CEP57, DUSP10, DNAJC27-AS1, NIBAN1, TMEM165, WDR48, UCHL5, PTS, TTLL5, FAM220A, PNMA8A, WSB1,
NCK1, ATG12, ALG5, GOLPH3, SNX19, SNORA6, PIN1, AURKA, TMEM39A, CCDC7, NUP155, SFR1, CHMP4B, PPA2, PDE7A, RAB8B, NDUFS1, HPGD, MIR320A, TROAP, FBXO11, MIF4GD, DNAJC25, HSD11B1L, WDR81,
PSMD8, ZNF17, DNAJB12, DIABLO, AKIRIN1, HPS5, SNORA16A, NBR2, PLEKHB1, ZNF384, STAMBP, KLHDC4, TMEM217, ZNF23, MCAM, C9orf72, EIF1B, UBE2V1, ASB16-AS1, KBTBD6, MIR1205, FOXD3, ZNF77, SCAF1, TMEM230,
ADCK5, MIR4522, FAM174C, SNORD104, TUFM, PDPR, CCDC59, TMEM198B, OTUD1, SNRPC, NGLY1, FBXO5, PEF1, MEX3C, NDOR1, P4HTM, CDK19, BTN2A3P, ZBED1, GTF2H3, YIPF2, IRF2BP2, BNIP1, JAK1, ACADSB,
HBS1L, LAMP2, ZNF805, EOLA2, LDHA, LRSAM1, TXN2, ENTPD6, ZFAND6, TMEM179B, ATG7, SNRPD1, LOC100505795, JOSD1, UTP23, CDK11B, NR2C2, SIDT2, XRCC6, TEAD1, ADPGK, OSBPL11, ESCO2, AIRIM, TMED7,
ALKBH5, LOC100506548, C4orf33, MCM2, DALRD3, ACD, TMEM106B, KDM2B, WASL, TRA2A, SNAR-G1, HPS3, RFC4, LYST, SNIP1, IDH3B, POMZP3, WHRN, AGFG2, DDX27, TJAP1, ASCC3, EGR3, RPSA, H4C3,
MBNL1, TPD52L2, CTC1, PER1, CDC5L, PLAA, FAM234A, PNO1, AUP1, RTL8C, DLEU2, KAT5, SLC25A33, CAPN15, PARD6A, MCM8, DNAJA2, PRPF38A, ETF1, TOR1B, PIGH, CIAO2A, FBXO31, FLJ13224, SDHC,
EEIG2, MRPS22, MON1B, CYB561D2, CCDC90B, TRIM44, IFT43, EMC4, UMPS, HMGB1, MIR4453, MRPS14, EIF1, SUPV3L1, NOP14-AS1, NEUROG2, SRGN, MIR22HG, CFAP210, M6PR, MRPL18, GTF2F2, COX7B, THBS3, SH3BP5L,
RNF151, MTX1, NDUFA10, TPTEP1, GUSBP11, C3orf18, GNL3, NOP9, TUBE1, NRBF2, HLF, BBS5, KPNA5, DYNC1I2, LOC100294362, SELENOS, CPSF7, PEMT, ARL6IP6, SERTAD2, POGZ, GTF2IRD2B, VCP, ACTB, SPTY2D1,
TTC1, RAB5A, ITSN2, ZBTB11, NHLRC3, ORC5, LOXL3, FCF1, BCKDK, H2AC15, HAT1, GPALPP1, ZNF789, DAP, TMEM170B, TOP1, MNT, SMPD4, LOC100288069, RPL36A, ZBTB4, UBE2R2, SMNDC1, TTLL11, C11orf58,
SEPTIN7P2, U2AF1, PHF20L1, WDPCP, CRADD, C4orf46, EDEM3, GTPBP1, THEM4, POC1A, ZNF215, SYAP1, TMEM183A, MRPS12, SSNA1, ZMIZ1, SART3, DCUN1D5, ATPAF2, DRC9, USP14, MIR4479, ISL2, CSRNP1, SELENOM,
H2AC8, SH3GL1, MARCHF8, VCPKMT, PSPH, HGSNAT, PPARD, PPP6R3, SRP19, C18orf32, RPGRIP1L, TMEM150A, NME1, MRPL44, ALG13, SEC22A, SMIM13, OGDHL, NUP42, APTX, MIGA1, FNDC3A, TRMT2A, POLK, PRKAR1A,
HNRNPK, ZFP91, ST7-AS1, PUSL1, LSG1, ETFDH, NARS2, RAB34, PCNA-AS1, COX10, NUBP2, RAD51C, SLC71A2, SNORD105, FCSK, UBXN4, XPC, PIGB, SNX27, ZNF562, MIR4434, RB1CC1, TPMT, CD63, UBC,
SNRPB, ZBED8L, SNORD59A, TAX1BP1, AXDND1, LOC100289511, CDV3, TAF1, PLBD2, RPL34, DDX10, GTPBP2, KIF27, RPS27, APPBP2, MTF2, UVSSA, PRXL2C, RPL3, MTRES1, TMEM231, RNF20, SLC39A9, DDX19A, TOM1,
FAM229B, RAD50, EMC10, CBX3P2, RPL13AP5, NTMT1, PDHA1, SRSF6, ZNF79, H2AX, RNMT, ING3, IDH3G, RNU11, GMCL1, LMF2, PAN2, HIPK1, NUP133, SECISBP2, ZNF34, CDNF, BMS1, FBXW9, STRADB,
CCDC163, ALS2, RPS13, RBM15B, U2AF1L4, CWC22, SNORD22, MIR212, EML6, AVPI1, OPA3, DOCK4, CLDN12, FAM174A, RNF103, ZNF337, SSR3, PJVK, ADAM9, NPM3, AKAP1, KDM4C, UBE2B, PTP4A1, VRK1,
PPME1, RAD18, RBM12, BBOF1, RPL31, METTL15, SNHG11, PASK, PICK1, HNRNPA1P10, CDC37L1, SMARCA2, TMPPE, PPAN-P2RY11, MDN1, MIR425, FBXO24, PFDN1, PPP1R12C, MALSU1, H2AC16, HOXB9, TATDN3, H4C12, C12orf43,
ASB13, H4C9, H2BC13, U2SURP, THAP6, C2CD5, VIRMA, ZNF165, MEF2D, EPM2A, ALG10, APOC1, KLF13, FAM168B, DNAJB6, USP11, LYRM7, SEC23B, MAGEB2, HPS6, METTL14, SLC25A5-AS1, H2AC7, COG8, LNPK,
VPS37A, UBN1, MTHFD2, TMEM167B, THAP2, TNFAIP8, TMED5, ZBTB35, TBPL1, TINF2, TBC1D15, SELENOH, MAPK6, MAPRE1, STEEP1, TIMM22, ETNK1, TSLIG2, ACAP3, HCG18, B2M, WTAP, WDHD1, SIKE1, TERC,
EXO1, CDC37, RPL8, ABCF2, PTPRN, MIR4716, C6orf52, TCEAL8, FRAT1, FBXO8, BMS1P4, CDC14B, UBE2A, POC1B-GALNT4, BCKDHB, FOXRED1, TOGARAM1, SLAIN2, ANAPC13, SLC30A6, KLHL24, MIR3199-2, ZNF524, MTRR, SNORA26,
CEP97, MAP3K10, MYO9B, CCDC124, BET1, RPS9, HEXIM2, ZNF446, UBE2F-SCLY, NPAT, SLC52A3, TBC1D7, ABCE1, GP6, ING2, ANAPC10, GATC, UGGT2, RAB5C, PMS2P4, PCNX3, ELP6, ZNF26, SEC61B, MND1,
CYP20A1, UBFD1, ZDHHC6, UBAC2-AS1, ZC3H7A, GPKOW, ZNF449, TRAF3IP2-AS1, PCID2, PLEKHH3, ELOC, ATG4C, SLX4IP, MIB2, ZNF181, RANBP6, PKNOX1, GCDH, RNPS1, NUMB, SNHG8, MDP1, AMD1, NAMPT, EXOSC8,
ABITRAM, MRPL19, MMGT1, UBE2F, LOC100506844, ESCO1, KIF11, SNX1, PAF1, TOP3A, ZNF571, SYCE2, MTG1, DYNC2I2, SRSF1, FUNDC2, MDC1, HDAC6, BAG2, KLHL7, KDM7A, ZNF140, MIR4442, SLC25A16, LUC7L2,
ASPM, RBBP6, ZBTB48, SLC4A2, PPHLN1, OIP5-AS1, CCDC18, SLC9A1, TTC19, DACT3, ANKRD54, PIGU, GTF2B, PRKN, CENPQ, PRPF31, LMO4, LOC643770, BAZ2A, HACD2, TLE3, HTRA2, NDUFB10, VTRNA2-1, TMEM41B,
MRPL1, MTTP, RRP1, PIP4P1, PANX1, EGR1, OSGEPL1, LMLN, ZC3H3, WDR70, SRFBP1, INSIG1, PHF5A, MIR1470, ATG9A, ATAD3B, ZFP91-CNTF, CXCL2, PSMB6, TOMM20, ETV3, TRAP1, PABPC1, VTRNA1-3, RIOK2,
ARF4, LRCH4, LAS1L, HABP4, DRC5, PPP6C, NXF1, HBBP1, TENT5A, GPCPD1, UBXN2B, TMEM198, ACAP2, TIPRL, CBR4, BMF, RFC3, TMX2-CTNND1, ERG28, RAB1A, INTS12, GPR3, HAX1, KPNA2, IRAK1BP1,
TMEM79, OXSR1, PSEN1, UBLCP1, RBM4, ITCH, TRAPPC12, C2CD3, IFNGR1, AATF, RPS6KA3, NOCT, DBF4, EIF4E2, TECPR2, RPAP3, SDHAF2, TMF1, RTF1, PAXBP1, RIC8B, C11orf65, CSTF1, EIPR1, CMC2,
PARP4, DRAP1, EIF3F, PPP1R3E, LINC00200, VPS18, PATL1, KLF9, SVIP, USP9X, SUCO, TMEM175, SARAF, MAP1LC3B, PGBD4, C8orf44, RNF166, CEP170, PNRC1, POLD2, NBEAL1, SENP3-EIF4A1, MYNN, SKP1, ZC3H15,
MAN2A1, NDUFAF7, SMC4, TMEM161B, RAB40B, SMCHD1, CMSS1, PRKCSH, ZC3H4, CLTB, ATXN2L, LMBRD2, PRKAR1B, CLASP2, CIAO3, IBA57, UBE2Q1, PABIR1, RACGAP1, DUSP5, MTERF1, UBR4, PPP1R12B, SHOC2, NR1D2,
PGGT1B, MCM3, LOC646626, ZNF782, LOC100507462, HMGA1, RPL23A, GABPB2, GAN, TCEA1, CLK1, RERE, TET2, ADIPOR1, PHF8, NSL1, LOC150776, KIF20A, KYAT1, ZNF502, THG1L, ZNF324, LIN7C, ORMDL1, NABP1,
MIR4757, ZNF417, FOXJ3, RFX5, PRKAA1, MIR3153, BRD8, TTC21B, KBTBD2, CLP1, NME6, SLC39A13, C12orf60, USP42, H3C4, FBXW7, BOD1, DNTTIP1, SHF, CENPA, SNX5, NAA80, ATP5MK, FBXO38, ATR,
FBXO42, TMEM237, LMBR1, GALNT11, MTFR2, G3BP2, NAP1L5, RFWD3, MAOA, STT3A, CNOT6, ODF2L, ULBP1, HMGCR, LONP1, SZRD1, SNORD58C, NRARP, NR3C2, AFTPH, CWC25, UQCRFS1, GLS, CASP10, H4C8,
TIGAR, MVK, RBL2, PRELID1, MIR4738, C11orf68, SRA1, CHCHD5, ZNF75A, CXorf58, TAF11, PIGA, ZNF687, GDAP2, DYNLT2, BIVM, SOCS4, NDC80, SON, SSX2IP, NOM1, MCTS2, PPARGC1B, EIF2A, H2AC21,
KCNH5, ATAD3A, HSPA5, SNORD35A, RFC2, NFKBIB, ATL2, RMDN3, SLC66A2, BET1L, KPTN, TTC32, MORF4L1, CEP295, ZNF518A, EMC7, ARL5B, ZNF646, METTL25B, ACOT9, CCSER2, MSANTD2, MTREX, SLC30A9, NR4A3,
UFD1, CCNH, HSPD1, CCT2, MRPL55, USPL1, EIF2B3, TBL3, SEC31A, ACO2, TSPYL4, OXSM, IARS1, ZBTB43, CALCOCO1, TAF9, MRPL2, SNORA32, PMVK, DNAJC27, MTFP1, SNORD12C, SPECC1, GART, SNORD81,
EDF1, KLHL15, SLC38A2, RBM7, ZNF670-ZNF695, IRAK4, DDX18, DHRSX, YEATS4, CHGB, SDCCAG8, SIRT2, CAAP1, KIF2C, NDUFV2, RNF139, STARD4, DHX38, CIAO1, TPP1, RNF168, PPP1R21, UBR7, RAD17, TOP2B,
RMI1, PKIB, PPIA, CBX5, MIR3143, TMEM187, E2F3, NFKB2, HAS2-AS1, LOC100506713, CCDC28A, NASP, HOMER1, AURKAIP1, SDHAF1, CDCA8, PMF1-BGLAP, MAF1, DIAPH1, MED24, KLHL26, WEE1, SNORD35B, FKBP7, C8orf33,
WDR5B, RPIA, DPAGT1, USP16, DGCR6, SNORA61, SPART-AS1, GPBP1, UBE2N, LTN1, RBM14, RPS6KB2, PRPF4, PPIB, MPZL3, RAB2B, C7orf25, DENND4B, INPP5A, MAPK1IP1L, LONRF1, CCAR2, UTP25, H2AC11, HMGB2,
H2AC4, PCBP1, MINPP1, SC5D, IWS1, ANAPC15, UBE2V2, FTSJ1, ZFAND5, WDTC1, RAB5IF, ENTPD4, DDX50, BAG5, TIGD1, NOAZFP, SNRPB2, OFD1, NUDT2, HSPE1-MOB4, LCLAT1, RLF, DNAAF5, MAGEA12, DTYMK,
BORCS7, NUBPL, MASTL, CHMP1B, ZNF501, TSNAX-DISC1, HEMK1, EIF5A, NFIL3, ARIH2, SMDT1, ZNF25, TM9SF1, NFKBID, IVNS1ABP, SGTA, ZBTB40, PEX11G, KHSRP, ERI1, CLPB, ARV1, RIC8A, THRB, FAM8A1,
BAP1, CLCN3, FYCO1, HSF2BP, GID4, ZNF778, MRRF, ATRIP, LINC00652, BRD9, ZNF180, IFT20, C16orf46, TOX4, NIFK, TAB3, EPB41, SNORD12B, TBCCD1, SFT2D3, ZNF614, FIZ1, POC1B, S1PR2, KMT5C,
DDX51, WARS2, UBE2D3, ESS2, CCN1, RING1, SERP1, FKBP2, NUF2, EXD1, SNORA33, LEMD3, FLVCR1-DT, WRAP73, GUSB, NFE2L2, YTHDC1, CDK5RAP2, SLC35E3, ZNF277, DYNLT3, PPP4R3B, STK25, NOLC1, PITPNB,
MAEA, KIF14, MIR4665, CSNK1D, C1orf116, WDR53, TMPO, RBM48, H4C5, CCNC, LOC100507557, NUDT9, EDC3, MRPS11, RPL24, BRCA2, ZDHHC7, LTV1, ZNF585A, ZCCHC7, BPGM, SNORA17A, RAB4B-EGLN2, MAPK8IP3, SETD1A,
COA8, TRIP11, MSI2, SNRK, AEBP2, GAK, HCFC1R1, ZBTB37, DDX59, MIR4678, RABL3, WDR4, TRMT44, SLC25A32, EEF2, EIF2B1, HNRNPD, ZGRF1, PSTK, FAM91A1, CHP1, BTBD9, SPATA7, RPL32P3, CYLD,
PACRG, SNORD2, PPP1CB, DNAJC24, PEX10, ARPC5L, MIEN1, MIR19B1, GANAB, MOB4, LHB, ZNF781, MIR148A, ZFAS1, WDR25, MIR21, LOC441601, FMNL2, HNRNPH2, CCDC102B, MIR3199-1, BTG1, TUBGCP6, PAK1, CAGE1,
CCDC169-SOHLH2, OR52A1, DUS2, RCHY1, SAV1, ARB2A, CNOT11, YIPF6, KIF15, ARF6, VMA21, BCL7B, IMPDH2, KLC4, ANKRD42, DNAAF10, BTG3, CPAP, KCNK5, DNAJC14, SNORD87, HMBS, FNDC3B, ENOX2, ZBTB20,
FAM124B, SGF29, ZNF540, RAB24, COX14, ZNF304, LYSMD1, ELP5, ATP5F1D, PER2, AP1G1, CTCF, DUS3L, SLC25A53, PELP1, SLC35A2, ORMDL3, MAML1, GTPBP4, SF3B6, AP5Z1, MCM4, RFX1, FTH1, GCC1,
CREB1, BTN2A2, MATCAP1, MRPL49, MLF1, GAR1, SAT1, MSMO1, TNFRSF21, TMEM17, MIR636, ULK4, OTUD6B, RNF40, SLC30A5, ITGB3BP, SHARPIN, STIL, GORASP2, SLC25A3, SLC38A6, CDK8, CTR9, KLHL18, APOLD1,
WDR1, APEX2, DERL1, SLC10A3, RPL21, ABCB8, MIR4322, PPP2CA, BTRC, WRN, PDE4A, MMUT, MED18, DRC3, FANCF, NUDCD1, PDIA4, ENOPH1, TAF4B, PDCD7, HS1BP3, LENG1, PPP1R35, MAPKAPK5, GMDS,
FBXL18, SH2D2A, SNORA25, NPRL2, MIX23, YME1L1, NEK1, HIVEP1, KDM5A, ZNF510, CDCA5, DCAF11, DDX19B, SGMS1, DDX5, TXLNG, PIK3CA, NIT1, GON7, TMEM208, CCRL2, DDX28, TFPT, TRAPPC6A, DNM2,
EFCAB11, PET100, NTHL1, HOXC10, CPNE1, BUD23, RNF7, SNAPC5, UNC79, TP53INP2, SORT1, MED19, ELOVL5, XRRA1, MRPL50, NDUFS6, PPIG, UXT, NSMCE3, TSGA10, ATP5F1B, SPRY2, USP3, UBAP1, SLC25A28,
CDC42, NGDN, GEMIN6, ANKRD17, KIF20B, ZCRB1, NCAPH2, CYCS, TMEM222, EMC3, CARM1, MIR1181, ZNF426, OTUD5, PILRB, PAIP2, ZNF721, NDUFA1, TMA16, SNRPE, ZNF138, ZNHIT6, RPP14, PGK1, RECQL5,
DPH3, KIF2A, OSER1, RNF26, NUDT18, ERMARD, RHEB, VCPIP1, ZNF24, MIR215, SNAP25, SIN3B, METTL23, MIR3661, MAGOHB, FEM1C, FOXP1, DLD, TICRR, ZEB2, COX18, RGS2, NAT10, CHCHD2, PSKH1,
ERGIC1, AZIN1, NDUFA7, USP38, BACC1, ENTPD5, JUN, SNHG9, SLC35A5, XPNPEP3, PSMC3, MIR19A, LYSMD3, DNAJC3, NDRG1, VPS13D, LOC440600, E2F7, RHAG, EDEM1, TRMO, CDK5, KICS2, MED9, BCL10,
EP400, DYNC1H1, POLR2A, TXNL4A, C1orf35, HACE1, LMBR1L, PSMB4, REL, H3C2, PRKDC, PUS3, DGUOK, RAET1K, SP4, EIF4A3, EBAG9, PTPN23, GINS4, NBR1, SNORA71E, STXBP3, CYP51A1, EPS15, OTUB2,
DDX49, RAB6A, MIR194-1, RECQL, SNORA65, SASS6, SIK2, TRMT10C, TCP1, WASHC5, AKAP8, H3-3B, NRAS, NPHP1, VPS35L, TIGD6, HPF1, NAT14, NCAPH, TTI2, ATP1A1, POLR3B, DCP1A, GABARAPL1, MIR663B,
EVI5L, EFTUD2, COQ7, CD164, RBM23, PARP2, ZNF513, TBC1D32, PTRH1, IQCC, HIRIP3, CSAG1, NANP, CD2BP2, EIF4EBP2, LDAH, FSCN1, TUT1, ATP2C1, FAM76B, TTC16, FDXACB1, TYW2, TERF2, METTL25,
ADAT1, SCNM1, UBE2J1, EEA1, ZNF274, SENP5, EMSY, DCTN2, TAPT1, IFT140, AREL1, SNORD60, AARS2, TRMT13, UBN2, H2BC4, FDPS, IKBKB, THAP9, ATP6V1G2, PNKP, MYSM1, TIMM17B, AP1AR, RALGAPA1,
CISD2, CDC23, AURKC, WWOX, PRCC, CIDECP1
